Organism: Mus musculus
Source: Enrichr library Allen Brain Atlas
Set type: genes expressed above or below the brain average in a brain structure
Resource: http://www.brain-map.org/

Up-regulated or higher (301):
Kcnj1, Mrgprf, ZNF444, Adam9, Neurog3, Adamts14, C9ORF173, P2ry2, Ms4a5, Atp1b4, Pigz, S1pr2, Mrm3, Hmx1, Comtd1, Mrpl47, Ankrd55, Asb14, Gmnn, Zfp654, Wdr81, Dmxl1, M6pr, Saxo6, Hoxc11,
Pigb, Or13g1, Zmym1, Gsc, Ghrh, Cdk2ap1, Sftpc, Itpr2, Ca1, Pax7, Zfp618, Cavin1, Lpcat2, Als2cl, SERPINA3, Slc9d1, Zfp511, Dcun1d4, Utp6, Aanat, S1pr3, Mmrn2, Ttc9c, Dgcr2, Gpr63,
G0s2, Wdr5b, Tigd3, Pnkd, LOC390937, Hjurp, Col14a1, Ino80d, Wnt10b, Atp5mf, Surf2, Rpp30, Creb3l2, Asah2, Sox11, Fermt3, Tti2, Lipe, Itgax, Ttbk2, Ttk, Nr1h2, Fbln7, Blvra, Dipk1a, Zfp354b,
Mpp1, Atic, Ghsr, N4bp2, Rpp14, Scamp1, Alkbh6, Dusp28, Cep164, Plcd4, Mrpl22, Nr2c2ap, Dis3, Hibch, Jakmip2, Cdkl1, Cep290, Rnd2, Gga3, Anxa2, Fbxo5, Tmem81, Zbtb1, Lyzl6, Krt13,
Sdr39u1, Gpr107, Chpf, Pkp1, Cd151, Nup54, Tmem86b, Ccl1, ZNF449, Stk31, Gbx2, Tmem80, Tcirg1, 2510039O18Rik, Gne, Popdc3, Tmem87a, Kcnq4, Eci2, Esyt1, Apln, Tekt5, Steap4, B3galt5, Vwa2,
Fnta, Il1rl2, Alkbh4, KIAA0430, Ubr1, Rfk, Dnajc25, Tubb4a, Syncrip, Dnase1l3, Scaper, Rab32, Pex14, Cpvl, Blmh, Slc25a25, Ddx52, Sit1, Ccdc68, Lrrc27, Trim72, Batf, G6pc2, Gem, Hpd,
Gimap1-gimap5, Acbd3, Tm2d1, Tnk2, Sec14l4, Dnmt3a, Gdap2, Epc2, Eif3f, Eaf1, Gadd45gip1, C11ORF73, Dtwd2, Pax8, Calcb, Zbtb25, Spata9, Msh2, Glra4, Entpd3, Ppl, Kcnj14, Khk, Pms1, Tmprss5,
Idua, Spdya, Dhrs13, Gfus, C5ORF47, Sfmbt1, Slc7a7, Gmpr, Alms1, Phox2b, Slbp, Crygn, Kcnj13, Cast, Kcnk18, Osbpl1a, Kbtbd3, Tyms, Hmgxb4, Tacr2, Slc6a16, Zdhhc1, Sgca, Fes, Ublcp1,
Sfxn5, Dscc1, ZNF519, MAGEA11, Trex2, Glb1l, Gsdmd, Tyw2, Ube2r2, Cpne1, Gpr143, Ermp1, Scamp3, Erich1, Plcb3, Gstm3, Eps8l1, Smad6, Itpr3, Scgb3a1, Mto1, Mbnl1, Glis2, Aspg, Sdf2,
Mrps10, Fastkd1, Cyp7a1, Rassf4, Nkrf, Fchsd2, Tas1r3, Dtd1, Elmod2, Dcaf15, Trpv6, Pcyox1l, Tnni1, Phf6, Cdx2, Ccdc42, Chat, Sv2c, Mtap, Eif4b, Pigo, Mat1a, Acad11, Crebl2, Gpr157,
P2rx5, Mfsd1, Lysmd1, Aen, Mrpl10, Gsdme, Urb2, Pstk, Glrb, Ptprcap, Kat2b, Adam7, Slc4a8, Adamts3, Senp5, Dmrt3, Ar, Trarg1, Nod1, Ooep, Qtrt2, Ptcd2, Lsm3, Hspb2, Rhbdd1,
Yars1, Eif5, Hars1, Tigd4, Siah3, Ufsp2, Rwdd2a, Gja3, Cenpl, Angptl2, Rnaseh2a, Plekhn1, Slc11a2, Fam120b, Galnt12, Flt4, Nherf2, Lats1, Slc27a2, Nccrp1, Ephb2, Pikfyve, Hoxa2, Adam32, Fmo3

Down-regulated or lower (300):
Rgs8, Cldn4, Aebp1, LOC730159, Npff, Atg13, Fxyd1, Pprc1, Hyal4, Krt15, Frmpd2, Ring1, Pdx1, Zbtb8b, Ccl25, Mcfd2, Grtp1, AKR1C4, Matn4, Wt1, Cav3, Gtsf1l, Smagp, Ttll6, Sec63,
Trib3, Adgrg6, Ncor1, Sh3yl1, Gpr146, Epor, Hook1, Tmem164, Tbc1d21, OR5J2, Scn7a, Cfb, COMMD3-BMI1, Ptprn2, Plb1, Rcn1, Ano2, Snx33, Surf6, Wdr5, Klf4, Gpr26, Lrrn3, Slc25a18, Msx1,
Ramp1, Glce, Fam181b, Osbpl3, Cnot6l, ZNF648, Syt9, Zfp207, Fah, Prox1, Tmem154, Nox4, Aqr, Garin1b, Cnga4, Tpd52, Suclg2, Tent5b, Lama4, Kri1, Cabp5, Cwf19l1, Crip1, C21ORF62, Col22a1,
Llgl2, Slc66a2, Plek2, Pnliprp2, Nsmce4a, Kcnh6, Kif2c, Mtif2, Myod1, Tmem168, Iyd, Slc14a2, Tom1, Fos, Gfpt2, Fbxw4, Zbtb8a, Cpne2, Cdk5, Cdh11, Zfp865, Rin1, Ccbe1, Eef1g, Grm1,
Col8a1, Snrnp70, Ugt2a2, Maob, Nr3c1, Sell, Ctxn2, Il34, Gpr15, Col8a2, Pcca, Cybb, Myo1e, Cd19, Scarf1, Cpne7, Mcm3, Cxcr1, Rhbdl1, Cyp17a1, Smc1b, Fancl, Rai14, Bex4, OR11L1,
Mpzl3, Fcgr2b, Hacl2, LOC102288414, Ssr3, Txndc2, Slc1a3, Itga11, Cyp7b1, Rgl3, 1700024G13Rik, Pcdha7, Gpc6, Rbbp8, ZNF658, Dnmt3l, Prss33, Large2, Zxdc, Mcoln2, Opn3, Tspan10, Polr1g, Sap30bp, Fblim1,
Ccng1, Slc26a11, Mesp1, Pcdhga2, Marveld1, Sulf2, Klk12, Catsperg2, Zfp354a, Slc12a7, Nt5c2, Tgfb1, Ccn1, Gpx7, Svbp, Slc25a35, Dnajc4, Nubp2, Igsf1, Wipf1, Fshr, Slc9a5, Serpinb13, Rassf1, Xylt2,
Slco2a1, Utp23, Traf4, Mpped2, Actl7b, Tmem47, Nedd8, Fcer1g, Enpp3, Myom3, Ilk, Zbtb2, Hspa1l, Tfap2d, Psmb8, Sergef, C1QTNF9B, Tmem237, Ncoa3, Rbpms, Fermt1, Osgep, Akt2, Gsg1, Rtp2,
Or52i2, Igfbp1, ZNF644, Lzic, Arl4a, Cdc42ep2, Ctsh, Smtnl2, Golga2, Lrrk2, Hk3, As3mt, Casp7, Csf2ra, Shisa2, Samd11, Srpx2, Rhobtb2, Xpo1, Trp53rkb, Foxf2, Macroh2a1, Ces4a, Slc4a1ap, Anapc16,
Tmem119, Cd300e, Aldh6a1, C1qc, Efcab5, Ccr8, Apold1, Ston1, Shmt1, Sar1a, MRGPRX4, Acvr2a, Sh3bp2, Gpr132, Ucp2, Xrcc4, Cldn8, Krt40, Gldc, Pcdhga6, Rtl6, Tnfsf8, Sytl4, Alkbh7, Nupr1,
UGT2B7, C3ar1, Kcng3, Fcsk, Herc1, Necap2, Hspa12b, Vwa3a, Rangrf, Lysmd3, Mrpl14, Opn1mw, Adamts8, Cntnap3, Cldn6, C7ORF25, Ankrd44, Fancc, Trpc3, Ccnb2, Cd79a, Olah, ZNF7, Tpsg1, F3,
Uggt2, Omp, Pcolce, Cyyr1, Slc2a13, Prr14, C2ORF73, Rbm39, Slc6a20b, Trpv4, Micos10, Epsti1, Aspn, Trpc7, Ripor2, Cul4b, Dapk1, Pgk2, Lrrc3b, Rgma, Lsr, Mid1, Slc39a1, Spns3, Tdp1

Gene list: Parvicellular reticular nucleus
